Organism: Drosophila melanogaster
Source: Gene Ontology annotations
Aspect: molecular function
Evidence codes: IBA biological aspect of ancestor; IDA direct assay; IEA electronic annotation

Genes annotated directly (3):
- Fen1 (Flap endonuclease 1): enables, IBA
- rnh1 (ribonuclease H1): enables, IDA PMID:9398656; IEA; IBA
- CG13690 (uncharacterized protein): enables, IEA; IBA

GO term: RNA-DNA hybrid ribonuclease activity
Catalysis of the endonucleolytic cleavage of RNA in RNA-DNA hybrids to 5'-phosphomonoesters.
Identifier: GO:0004523
Synonyms: calf thymus ribonuclease H activity; ribonuclease H activity; RNase H activity
Parent terms: is a RNA endonuclease activity producing 5'-phosphomonoesters, hydrolytic mechanism
